Organism: Candida albicans SC5314
Source: Gene Ontology annotations
Aspect: biological process
Evidence codes: IBA biological aspect of ancestor; IGI genetic interaction; IMP mutant phenotype

Genes annotated directly (2):
- CRG1 (Crg1p): acts upstream of or within, IMP PMID:24083538; IGI with CGD:CAL0005352, CGD:CAL0004027 PMID:24083538
- ORM1: involved in, IBA

GO term: intracellular sphingolipid homeostasis
A homeostatic process involved in the maintenance of a steady state level of sphingolipids within a cell.
Identifier: GO:0090156
Synonyms: cellular sphingolipid homeostasis
Parent terms: is a intracellular chemical homeostasis; is a lipid homeostasis
